new growing cell tip
Homo sapiens, Gene Ontology annotations

A cell tip that was newly formed at the last cell division, and that has started to grow after the cell has activated bipolar cell growth (i.e. in which new end take-off, NETO, has taken place). New end take-off is when monopolar cells initiate bipolar growth.

Identifier: GO:0035841
Synonyms: new cell tip after activation of bipolar cell growth; post-NETO new cell end; post-NETO new cell tip; post-new end take-off new cell tip
Parent terms: is a growing cell tip
Aspect: cellular component
Evidence codes: IEA electronic annotation

Genes annotated directly (1):
- GRM6 (glutamate metabotropic receptor 6): located in, IEA
